Term: ICD10:K839
Species: Homo sapiens
Database: DISEASES (Jensen lab), knowledge channel; confidence from 1 to 5

Genes annotated directly: confidence 4, UniProtKB-KW (15):
- SLC25A13 (solute carrier family 25 member 13)
- VPS50 (VPS50 subunit of EARP/GARPII complex)
- AMACR (alpha-methylacyl-CoA racemase)
- SLC51A (solute carrier family 51 member A)
- ZFYVE19 (zinc finger FYVE-type containing 19)
- TJP2 (tight junction protein 2)
- HSD3B7 (hydroxy-delta-5-steroid dehydrogenase, 3 beta- and steroid delta-isomerase 7)
- CYP7B1 (cytochrome P450 family 7 subfamily B member 1)
- KIF12 (kinesin family member 12)
- USP53 (ubiquitin specific peptidase 53)
- AKR1D1 (aldo-keto reductase family 1 member D1)
- MYO5B (myosin VB)
- VPS33B (VPS33B late endosome and lysosome associated)
- PSKH1 (protein serine kinase H1)
- SEMA7A (semaphorin 7A (JohnMiltonHagen blood group))

Genes annotated directly: confidence 5, MedlinePlus (35):
- ABCC2 (ATP binding cassette subfamily C member 2)
- ARAF (A-Raf proto-oncogene, serine/threonine kinase)
- ARID1A (AT-rich interaction domain 1A)
- BAP1 (BRCA1 associated deubiquitinase 1)
- BRAF (B-Raf proto-oncogene, serine/threonine kinase)
- BRCA1 (BRCA1 DNA repair associated)
- BRCA2 (BRCA2 DNA repair associated)
- CDK6 (cyclin dependent kinase 6)
- EGFR (epidermal growth factor receptor)
- ERBB3 (erb-b2 receptor tyrosine kinase 3)
- FGFR2 (fibroblast growth factor receptor 2)
- GNAS (GNAS complex locus)
- IDH1 (isocitrate dehydrogenase (NADP(+)) 1)
- IDH2 (isocitrate dehydrogenase (NADP(+)) 2)
- KMT2C (lysine methyltransferase 2C)
- KRAS (KRas proto-oncogene, GTPase)
- LAMA2 (laminin subunit alpha 2)
- MET (MET proto-oncogene, receptor tyrosine kinase)
- NDC80 (NDC80 kinetochore complex component)
- NF1 (neurofibromin 1)
- NRAS (NRAS proto-oncogene, GTPase)
- PBRM1 (polybromo 1)
- PCDHA13 (protocadherin alpha 13)
- PEG3 (paternally expressed 3)
- PIK3CA (phosphatidylinositol-4,5-bisphosphate 3-kinase catalytic subunit alpha)
- PTEN (phosphatase and tensin homolog)
- PTPN3 (protein tyrosine phosphatase non-receptor type 3)
- RADIL (Rap associating with DIL domain)
- RB1 (RB transcriptional corepressor 1)
- RNF43 (ring finger protein 43)
- ROBO2 (roundabout guidance receptor 2)
- SMAD4 (SMAD family member 4)
- TERT (telomerase reverse transcriptase)
- TP53 (tumor protein p53)
- TSC1 (TSC complex subunit 1)

Genes annotated directly: confidence 5, MedlinePlus | confidence 4, UniProtKB-KW (4):
ABCB11 ABCB4 ATP8B1 NR1H4
